Organism: Homo sapiens
Source: miEAA, NPInter precursor

microRNAs (1):
- hsa-mir-29c

microRNA set: NONHSAG033804
